neuronal ceroid lipofuscinosis 2
Danio rerio, Alliance of Genome Resources disease annotations

A neuronal ceroid lipofuscinosis that is characterized by 'curvilinear' profile lipopigment pattern and has material basis in homozygous or compound heterozygous mutation in the TPP1 gene on chromosome 11p15.

Identifier: DOID:0110726
Synonyms: CLN2; Jansky-Bielschowsky disease; neuronal ceroid lipofuscinosis 2 variable age at onset; neuronal ceroid lipofuscinosis type 2
Parent terms: is a autosomal recessive disease; is a neuronal ceroid lipofuscinosis
Evidence codes: IEA electronic annotation; TAS traceable author statement

Associated genes (1):
- tpp1 (tripeptidyl peptidase I): implicated, TAS (sa11) PMID:23587805 | implicated via orthology, IEA based on TPP1 (Hsa), Tpp1 (Mmu)
